glycerol-3-phosphate catabolic process
Danio rerio, Gene Ontology annotations

The chemical reactions and pathways resulting in the breakdown of glycerol-3-phosphate, a phosphoric monoester of glycerol.

Identifier: GO:0046168
Synonyms: glycerol-3-phosphate breakdown; glycerol-3-phosphate catabolism; glycerol-3-phosphate degradation
Parent terms: is a glycerol-3-phosphate metabolic process; is a organophosphate catabolic process; is a carbohydrate derivative catabolic process
Aspect: biological process
Evidence codes: IEA electronic annotation

Genes annotated directly (1):
- gpd1l (glycerol-3-phosphate dehydrogenase 1 like): involved in, IEA
